# MYC

Organism: Homo sapiens
Source: Harmonizome dataset Hub Proteins Protein-Protein Interactions
Set type: hub protein
Association: protein-hub protein associations from aggregated protein-protein interaction data
Measurement: association by data aggregation

v-myc avian myelocytomatosis viral oncogene homolog. The protein encoded by this gene is a multifunctional, nuclear phosphoprotein that plays a role in cell cycle progression, apoptosis and cellular transformation. It functions as a transcription factor that regulates transcription of specific target genes. Mutations, overexpression, rearrangement and translocation of this gene have been associated with a variety of hematopoietic tumors, leukemias and lymphomas, including Burkitt lymphoma. There is evidence to show that alternative translation initiations from an upstream, in-frame non-AUG (CUG) and a downstream AUG start site result in the production of two isoforms with distinct N-termini. The synthesis of non-AUG initiated protein is suppressed in Burkitt's lymphomas, suggesting its importance in the normal function of this gene. [provided by RefSeq, Jul 2008] (NCBI Entrez Gene Database, 4609)

Genes (454):
AASS, ABCB7, ACACA, ACOT8, ACTB, ACTL6A, AGER, AKAP8, AKAP8L, ALDH18A1, ALDH1B1, AP2A1, AP2S1, AP3D1, ARCN1, ARF1, ARF4, ARHGEF2, ARL1, ARMC6, ASS1, ATAD2, ATP1A1, ATP2A2, ATP5F1C,
ATP5MF, ATP6V1H, BCL2, BCR, BIN1, BRCA1, BRD3, BRD7, BRD8, BTAF1, C1QBP, CARM1, CCAR2, CCN1, CCNH, CCNT1, CCT2, CCT3, CCT4, CCT5, CCT6A, CCT8, CD6, CDC6, CDCA7L,
CDK1, CDK2, CDK4, CDK5, CDK8, CDK9, CDKN2A, CDKN2B, CDR2, CEBPA, CEBPB, CEBPZ, CEP57, CEP78, CEPT1, CHD4, CHD5, CHTF18, CHUK, CIP2A, COPB2, COPG1, COPG2, CPSF1, CREB1,
CREBBP, CSE1L, CSNK2A1, CSNK2A2, CTCF, CTNNB1, CTPS1, CUL1, DCLK1, DCTN1, DDX1, DDX20, DDX24, DDX3X, DDX52, DHX15, DHX37, DIAPH3, DIMT1, DMAP1, DNAAF5, DNAJA2, DNAJA3, DNAJB6, DNM2,
DNMT3A, DPM1, DSP, DYNC1H1, ECPAS, ECT2, EEF1G, EFTUD2, EIF3E, EIF3I, EIF4A1, EIF4E, EIF4ENIF1, ELF3, ELP1, EP300, EP400, EPC1, EPC2, EPPK1, ERCC3, ESR1, ETFA, EXOC1, EXOC3,
EXOC4, FANCD2, FANCI, FASTKD2, FBL, FBXW7, FBXW8, FOS, FOXO3, GANAB, GCDH, GCN1, GEMIN4, GIGYF2, GLUD2, GNL3, GSK3A, GSK3B, GTF2B, GTF2F1, GTF2I, GTF3C1, GTF3C2, GTF3C3, GTF3C4,
H2BC13, HACL2, HADHB, HASPIN, HDAC1, HDAC2, HDAC3, HEATR1, HEATR3, HELLS, HIF1A, HIGD1A, HNRNPA0, HNRNPC, HNRNPF, HNRNPK, HNRNPU, HSP90AA1, HSPB1, HSPD1, HSPH1, HUWE1, ICA1, IDH3A, IDH3B,
IDH3G, IGF2BP1, IGF2BP2, IPO11, IPO13, IPO4, IPO7, IPO9, IQGAP1, IQGAP2, IQGAP3, IRAK1, IRS4, KAT2A, KAT2B, KAT5, KIDINS220, KLF5, KLHL5, KPNA2, KPNA4, KPNB1, LAS1L, LATS1, LBR,
LDOC1, LMNA, LONP1, LRPPRC, MAGED2, MAP2K1, MAP7D1, MAPK1, MAPK10, MAPK14, MAPK3, MAPK7, MAPK8, MAPK9, MAPKAP1, MARS1, MATR3, MAX, MCM3, MCM7, MDN1, MED1, MED12, MED14, MED16,
MEN1, METTL13, MKLN1, MLH1, MMS19, MNT, MOGS, MOK, MRPS22, MRPS34, MSH2, MSH3, MSH6, MTHFD1L, MTOR, MXD1, MXI1, MYBBP1A, MYC, MYCBP, MYCBP2, MYO1B, MYO5A, MYO5C, MYO9A,
MYO9B, NAP1L1, NCAPD3, NCAPG2, NDUFA5, NDUFA8, NDUFS1, NDUFS2, NDUFS3, NEK9, NFKB2, NFYB, NFYC, NMI, NOC2L, NOL11, NOL9, NONO, NOP56, NUCLEOLIN, NUP133, NUP153, NUP188, NUP205, NUP93,
OAT, OPA1, P4HA1, PAK2, PARP10, PCBP1, PDCD11, PDS5A, PDS5B, PELO, PFDN5, PGAP1, PIAS2, PIM1, PIM2, PLK1, PLOD3, PML, POLD1, POLE, POLR1A, POLR2A, POLR2B, PPP1CA, PPP1R15A,
PPP1R2, PPP6C, PPT1, PRDX1, PRKDC, PRPF6, PRPF8, PSMA1, PSMA2, PSMA3, PSMA4, PSMA5, PSMA7, PSMB1, PSMB3, PSMB4, PSMB5, PSMC1, PSMC2, PSMC3, PSMC4, PSMC6, PSMD2, PSMD3, PSMD4,
PSME4, PTGES2, PTPN14, RAF1, RANBP2, RB1, RBL1, RELA, RFC1, RFC2, RFC3, RFC4, RFC5, RIOX1, RIOX2, RNGTT, RNH1, RPL11, RPN1, RPN2, RPP30, RPS27A, RUVBL1, RUVBL2, SAP130,
SARS1, SCD, SEC61A1, SET, SF3B1, SF3B3, SHOC2, SKIC2, SKP1, SKP2, SLC25A1, SLC25A11, SLC25A12, SLC25A13, SLIT2, SMAD2, SMAD3, SMARCA2, SMARCA4, SMARCA5, SMARCAD1, SMARCB1, SMARCC1, SMARCC2, SMC1A,
SMC2, SMC3, SMC4, SNIP1, SNRNP200, SNRNP70, SNW1, SORBS1, SP1, SPAG9, SPTLC1, SQOR, SQSTM1, SRP14, SSR4, STAG2, SUCLG1, SUPT3H, TADA2A, TADA3, TAF10, TAF12, TAF1B, TAF5, TAF5L,
TAF6L, TAF9, TBP, TCP1, TFAP2A, TFAP2B, TIAM1, TMEM33, TMPO, TNPO3, TOP1, TOP2A, TP53BP1, TP73, TRIM28, TRIM32, TRMT1L, TRRAP, TTC27, TUBA1A, TUBA1B, TUBA3C, TUBA4A, TUBA8, TUBG1,
TUBGCP2, TUBGCP4, U2SURP, UBB, UBC, UBE2L3, UBE3C, UBR2, UBTF, UNC45A, USP9X, UST, UTP15, WDR5, WDR77, XPO1, XPO5, XPO7, XPOT, XRCC5, XRCC6, XRN1, YWHAB, YWHAE, YWHAQ,
YY1, ZBTB17, ZNF121, ZNF281

Link: http://www.ncbi.nlm.nih.gov/gene/4609
